Organism: Homo sapiens
Source: Enrichr library Tabula Sapiens
Set type: marker genes of a cell type
Resource: https://tabula-sapiens-portal.ds.czbiohub.org/

Genes (100):
- ACTA2 (actin alpha 2, smooth muscle)
- ACTG1 (actin gamma 1)
- ADAMTS1 (ADAM metallopeptidase with thrombospondin type 1 motif 1)
- ADIRF (adipogenesis regulatory factor)
- ATF3 (activating transcription factor 3)
- B2M (beta-2-microglobulin)
- C11orf96 (chromosome 11 open reading frame 96)
- CALD1 (caldesmon 1)
- CALM2 (calmodulin 2)
- CDKN1A (cyclin dependent kinase inhibitor 1A)
- CEBPD (CCAAT enhancer binding protein delta)
- CST3 (cystatin C)
- CYCS (cytochrome c, somatic)
- DNAJB1 (DnaJ heat shock protein family (Hsp40) member B1)
- DSTN (destrin, actin depolymerizing factor)
- EEF1A1 (eukaryotic translation elongation factor 1 alpha 1)
- EGR1 (early growth response 1)
- EIF1 (eukaryotic translation initiation factor 1)
- FAU (FAU ubiquitin like and ribosomal protein S30 fusion)
- FLNA (filamin A)
- FOS (Fos proto-oncogene, AP-1 transcription factor subunit)
- FTH1 (ferritin heavy chain 1)
- GADD45B (growth arrest and DNA damage inducible beta)
- H3-3B (H3.3 histone B)
- HSP90AA1 (heat shock protein 90 alpha family class A member 1)
- HSP90AB1 (heat shock protein 90 alpha family class B member 1)
- HSPA1A (heat shock protein family A (Hsp70) member 1A)
- HSPA1B (heat shock protein family A (Hsp70) member 1B)
- HSPB1 (heat shock protein family B (small) member 1)
- IFITM3 (interferon induced transmembrane protein 3)
- IGFBP5 (insulin like growth factor binding protein 5)
- IGFBP7 (insulin like growth factor binding protein 7)
- JUN (Jun proto-oncogene, AP-1 transcription factor subunit)
- JUND (JunD proto-oncogene, AP-1 transcription factor subunit)
- LGALS1 (galectin 1)
- LPP (LIM domain containing preferred translocation partner in lipoma)
- MFGE8 (milk fat globule EGF and factor V/VIII domain containing)
- MT-ATP6 (mitochondrially encoded ATP synthase 6)
- MT-CO1 (mitochondrially encoded cytochrome c oxidase I)
- MT-CO2 (mitochondrially encoded cytochrome c oxidase II)
- MT-CO3 (mitochondrially encoded cytochrome c oxidase III)
- MT-CYB (mitochondrially encoded cytochrome b)
- MT-ND1 (mitochondrially encoded NADH dehydrogenase 1)
- MT-ND2 (mitochondrially encoded NADH dehydrogenase 2)
- MT-ND3 (mitochondrially encoded NADH dehydrogenase 3)
- MT-ND4 (mitochondrially encoded NADH dehydrogenase 4)
- MT2A (metallothionein 2A)
- MYH11 (myosin heavy chain 11)
- MYL6 (myosin light chain 6)
- MYL9 (myosin light chain 9)
- NR4A1 (nuclear receptor subfamily 4 group A member 1)
- PDK4 (pyruvate dehydrogenase kinase 4)
- PPP1R14A (protein phosphatase 1 regulatory inhibitor subunit 14A)
- PPP1R15A (protein phosphatase 1 regulatory subunit 15A)
- PTMA (prothymosin alpha)
- RERGL (RERG like)
- RHOB (ras homolog family member B)
- RPL11 (ribosomal protein L11)
- RPL15 (ribosomal protein L15)
- RPL19 (ribosomal protein L19)
- RPL21 (ribosomal protein L21)
- RPL23A (ribosomal protein L23a)
- RPL3 (ribosomal protein L3)
- RPL30 (ribosomal protein L30)
- RPL32 (ribosomal protein L32)
- RPL34 (ribosomal protein L34)
- RPL35A (ribosomal protein L35a)
- RPL37 (ribosomal protein L37)
- RPL37A (ribosomal protein L37a)
- RPL41 (ribosomal protein L41)
- RPL7A (ribosomal protein L7a)
- RPL8 (ribosomal protein L8)
- RPL9 (ribosomal protein L9)
- RPLP1 (ribosomal protein lateral stalk subunit P1)
- RPS11 (ribosomal protein S11)
- RPS14 (ribosomal protein S14)
- RPS16 (ribosomal protein S16)
- RPS18 (ribosomal protein S18)
- RPS19 (ribosomal protein S19)
- RPS23 (ribosomal protein S23)
- RPS24 (ribosomal protein S24)
- RPS27 (ribosomal protein S27)
- RPS27A (ribosomal protein S27a)
- RPS28 (ribosomal protein S28)
- RPS3 (ribosomal protein S3)
- RPS4X (ribosomal protein S4 X-linked)
- RPS6 (ribosomal protein S6)
- RPS8 (ribosomal protein S8)
- S100A4 (S100 calcium binding protein A4)
- S100A6 (S100 calcium binding protein A6)
- SPARCL1 (SPARC like 1)
- TAGLN (transgelin)
- TIMP3 (TIMP metallopeptidase inhibitor 3)
- TMSB4X (thymosin beta 4 X-linked)
- TPM1 (tropomyosin 1)
- TPM2 (tropomyosin 2)
- TPT1 (tumor protein, translationally-controlled 1)
- VIM (vimentin)
- YBX3 (Y-box binding protein 3)
- ZFP36 (ZFP36 zinc finger CCCH-type)

Set: Muscle-smooth Muscle Cell
